# congenital factor XI deficiency

Organism: Homo sapiens
Source: GenCC gene-disease validity submissions

Genes (1):
- F11 (coagulation factor XI): definitive (semidominant, ClinGen) PMID:2813350 PMID:3286010; strong (autosomal dominant, Labcorp Genetics (formerly Invitae)) PMID:15728123 PMID:18312365; strong (autosomal recessive, Labcorp Genetics (formerly Invitae)) PMID:18312365 PMID:23929304; supportive (autosomal dominant, Orphanet) PMID:18312365 PMID:22159456; 1 more

Identifier: MONDO:0012897
